Organism: Sus scrofa
Source: Gene Ontology annotations
Aspect: biological process
Evidence codes: IBA biological aspect of ancestor; IEA electronic annotation

Genes annotated directly (2):
- LRRC4B (leucine rich repeat containing 4B): involved in, IBA
- CASKIN1 (CASK interacting protein 1): involved in, IBA; IEA

Genes annotated directly: involved in, IEA (7):
GRID2, PRICKLE1, NLGN1, IL1RAP, IQSEC2, PTK2B, LRFN4

GO term: regulation of postsynaptic density assembly
Any process that modulates the frequency, rate or extent of postsynaptic density assembly, the aggregation, arrangement and bonding together of a set of components to form a postsynaptic density.
Identifier: GO:0099151
Parent terms: is a regulation of postsynaptic specialization assembly; is a regulation of excitatory synapse assembly; is a regulation of postsynaptic density organization
Regulates: regulates postsynaptic density assembly
